Set: Lipid metabolism in senescent cells
Species: Homo sapiens
Database: Harmonizome dataset WikiPathways Pathways 2024
Link: https://www.wikipathways.org/pathways/WP5149.html
Set type: pathway
Association: protein-pathway associations from curated pathways
Measurement: association by literature curation

Genes (20):
ALOX5, CDKN1A, HRAS, PLA2G10, PLA2G12A, PLA2G12B, PLA2G1B, PLA2G2D, PLA2G3, PLA2G4A, PLA2G4C, PLA2G4D, PLA2G4E, PLA2G4F, PLA2G5, PLA2G6, PLA2G7, PTGS2, SLCO2A1, TP53
